Phenotype: abolished protein localization to cytoplasm with increased protein localization to nucleus
Species: Schizosaccharomyces pombe
Database: PomBase single-locus phenotype annotations
Description: A cell phenotype observed in the vegetative growth phase of the life cycle in which the localization of a protein to the cytoplasm is abolished, and the protein is instead present in the nucleus at a greater level than normal.
Identifier: FYPO:0004419
Synonyms: abolished protein localization to cytoplasm with increased protein localization to nucleus during vegetative growth; protein localization to cytoplasm abolished with increased protein localization to nucleus
Parent terms: is a abolished protein localization during vegetative growth

Genes whose perturbation gives this phenotype (3):
- alp7 (kinetochore-associated protein Alp7): alp7-deltaC45 (partial_amino_acid_deletion, Not assayed or wild type, microscopy) PMID:19696784
- dsk1 (SR protein-specific kinase Dsk1): dsk1delta (deletion, microscopy) PMID:17362205
- bun107 (WD repeat-containing protein): bun107delta (deletion, microscopy) PMID:20838651
